Disease: congenital disorder of glycosylation If
Species: Drosophila melanogaster
Database: Alliance of Genome Resources disease annotations
Description: A congenital disorder of glycosylation I that is characterized by psychomotor delay, seizures, failure to thrive, and cutaneous and ocular anomalies and has material basis in homozygous or compound heterozygous mutation in the MPDU1 gene on chromosome 17p13.
Identifier: DOID:0080558
Synonyms: CDG1F; CDG If; CDGIf; congenital disorder of glycosylation 1f; congenital disorder of glycosylation type 1F; congenital disorder of glycosylation, type IF
Parent terms: is a congenital disorder of glycosylation type I; is a autosomal recessive disease
Evidence codes: IEA electronic annotation

Associated genes (1):
- CG3792 (uncharacterized protein): implicated via orthology, IEA based on MPDU1 (Hsa)
